# flna

Organism: Homo sapiens
Source: Harmonizome dataset GeneRIF Biological Term Annotations
Set type: biological term
Association: gene-biological term associations from literature-supported statements describing functions of genes
Measurement: association by literature curation

filamin A, alpha. The protein encoded by this gene is an actin-binding protein that crosslinks actin filaments and links actin filaments to membrane glycoproteins. The encoded protein is involved in remodeling the cytoskeleton to effect changes in cell shape and migration. This protein interacts with integrins, transmembrane receptor complexes, and second messengers. Defects in this gene are a cause of several syndromes, including periventricular nodular heterotopias (PVNH1, PVNH4), otopalatodigital syndromes (OPD1, OPD2), frontometaphyseal dysplasia (FMD), Melnick-Needles syndrome (MNS), and X-linked congenital idiopathic intestinal pseudoobstruction (CIIPX). Two transcript variants encoding different isoforms have been found for this gene.[provided by RefSeq, Mar 2009] (NCBI Entrez Gene Database, 2316)

Genes (15):
VEGFA, AR, NCOA2, PAK1, ITGB7, RAC1, RRAS, RHOA, ASB2, ARHGAP24, FLNC, MMP9, CCR2, FLNA, SREBF1
